Organism: Danio rerio
Source: Alliance of Genome Resources disease annotations
Evidence codes: IEA electronic annotation; TAS traceable author statement

Associated genes (1):
- lama2 (laminin subunit alpha 2): implicated, TAS (tk209) PMID:17438294; TAS (teg15a) PMID:28241031; TAS (teg15a) PMID:34568901; 4 more | implicated via orthology, IEA based on LAMA2 (Hsa), Lama2 (Mmu)

Disease: congenital merosin-deficient muscular dystrophy 1A
A congenital muscular dystrophy characterized by autosomal recessive inheritance of muscle weakness that is apparent at birth or in the first 6 months of life and frequent development of periventricular white matter abnormalities that has material basis in homozygous or compound heterozygous mutation in the LAMA2 gene on chromosome 6q22.
Identifier: DOID:0110636
Synonyms: CMD1A; congenital muscular dystrophy due to laminin alpha2 deficiency; LAMININ ALPHA 2-RELATED DYSTROPHY; MDC1A; merosin-deficient congenital muscular dystrophy; merosin-negative congenital muscular dystrophy
Parent terms: is a congenital muscular dystrophy; is a autosomal recessive disease
